Organism: Xenopus laevis
Source: Gene Ontology annotations
Aspect: biological process
Evidence codes: IEA electronic annotation

Genes annotated directly (2):
- vps28.S (vacuolar protein sorting 28 homolog S homeolog): acts upstream of or within, IEA
- vps36.L (vacuolar protein sorting 36 homolog L homeolog): acts upstream of or within, IEA

Further genes annotated to more specific terms (3):
- vta1.L (vesicle (multivesicular body) trafficking 1 L homeolog)
- vta1.S (vesicle (multivesicular body) trafficking 1 S homeolog)
- vcp.S (valosin containing protein S homeolog)

GO term: endosome transport via multivesicular body sorting pathway
The directed movement of substances from endosomes to lysosomes or vacuoles by a pathway in which molecules are sorted into multivesicular bodies, which then fuse with the target compartment.
Identifier: GO:0032509
Synonyms: endosome transport via MVB sorting pathway
Parent terms: is a endosomal transport; is a multivesicular body sorting pathway
Child terms with annotated genes: endosome to lysosome transport via multivesicular body sorting pathway (1); late endosome to vacuole transport via multivesicular body sorting pathway (2)
